CPR1
Saccharomyces cerevisiae, YeastEnrichr library PPI Hubs BioGRID 2018

Set type: interaction partners of the named gene

Genes (70):
APE1 APP1 ASC1 BBC1 BFR1 BUD20 BUD27 CCP1 CCS1 CDC13 CDC28 CLB5 CMD1 CPR1 DCP2 DHH1 DPH2 DUN1 ECM38 GAL4 GRR1 HEK2 HHF2 HOS2 HOS4
HSH49 HSP12 HSP82 HST1 IGO1 IST3 IXR1 MCM22 MGT1 MIH1 MMS22 NAB2 NOP53 PUF3 RAD10 RMP1 RPD3 RPN10 RPN11 RPT5 RVB1 RVB2 SAM50 SAP30 SBP1
SEN15 SET1 SET3 SIF2 SLF1 SLX4 SMT3 SNF2 SNT1 SRO9 SSB2 SUI1 TEM1 TFC6 TOM1 UBC UBP3 ULP1 ULP2 VID24
